Transcription factor: THRA (thyroid hormone receptor alpha)
Species: Homo sapiens
Database: ChEA3 tissue library, endocrine glands
Content: genes co-expressed with the factor in samples of this tissue

Co-expressed genes (300):
ZNF219, AMIGO1, NFIC, FLOT1, CBX7, GAA, ACTR1B, DNAJB2, ZBTB4, ATP13A1, CCDC61, NPM2, TMEM129, CDIPT, HIP1R, TLE5, TAOK2, CYP27A1, PDK2, MLLT6, CNNM3, RAB11FIP3, KLHDC9, WBP2, SLC25A23,
TMEM94, TMEM25, ALAD, CYB561, ZBTB22, ENPP4, ZER1, RXRA, TRADD, VPS26B, HSPA1L, NUCB1, STAT6, RAB5B, SPRYD3, CTDSP2, DDRGK1, RETREG2, DCTN1, LRPAP1, EEIG1, LLGL2, ACBD4, MINK1, PDE4A,
RARRES2, FBXW4, EEFSEC, PEX5, B4GALNT3, SLC12A4, ATN1, LAMB2, GPR108, PACSIN2, MAPK8IP1, ITPK1, PRKCSH, FBP1, RERE, MFSD6, GNL1, PNPLA6, NFE2L1, LMTK1, PLEKHB1, DHX58, ILDR1, ACO2, WDTC1,
CACNA1H, CREBL2, CNOT12, ZC3H7B, PHF21A, ABHD8, GGT7, DHRS7, CHD3, CCDC9, STRADA, INTS15, FBRS, COPG2, EFS, ACSS3, H1-0, MIR1199, ADAP1, CCDC92, GJA1, SLC46A1, GIPC3, STARD10, RUSF1,
ZNF768, CIC, DBNDD2, MEF2D, ARF3, SPTBN2, CAND2, RAB17, FKBP8, ZNF467, INPP5J, INO80B, CPLANE2, USF2, TNFSF12, EPN3, PCDHB4, GAK, GORASP1, EIF2AK1, PRR12, BCL2L2, TAB1, SIGIRR, PRR14,
ATP6AP2, LRRC23, RNF167, NHSL3, TEF, AGPAT1, RNF187, ASMTL, EIF3C, ZMYND11, SLC7A8, ZNF580, RCAN2, MAP7, INPP1, ZNF837, ZNF784, COL26A1, CCDC74B, VMA22, RP5-1187M17.10, SREBF2, JADE2, C1QTNF1, GTPBP6,
ESRRA, LSR, EIF4E3, PEX6, VPS16, NR1H2, PTPN23, ZDHHC1, ODAD4, DAG1, TFE3, PLD2, ZNF775, ABTB1, HMCES, RAB11B, GLS2, ZNF865, PSD4, MYO1D, FBXW5, MAGEE1, CSNK1G2, C11orf52, HES6,
CCDC25, GRIK5, NAPRT, MVB12B, ZNF384, TMEM259, TBC1D9B, RIBC2, TEX261, PTMS, ABCA3, GMPR2, DDR1, CTSF, TNK1, PHKA1, MED29, AF186192.5, SLC38A10, TSPAN9, MAP3K11, UNC119B, HID1, SH3GLB2, PXN,
KAT8, TRIM8, PRPF6, BORCS6, LMBRD1, PPP6R1, C6orf89, DYRK1B, CASC3, C2CD4D, HSFX1, PAM, TPRG1L, PTPA, GPD1L, DYNC2I2, PARP3, SORBS3, KCNQ1, HDAC6, DHRS13, DCAF5, MXD4, PRPF40B, SLC27A2,
STAT5B, PHC1P1, MAPK13, LRRC10B, COASY, PICK1, N4BP3, WDR6, DMTN, SYPL2, CADM4, STUB1, BEND5, LYNX1, RNF38, NCOR2, DEAF1, ZNF204P, DRC4, CDC50B, KATNB1, CAMSAP3, NHLRC1, PDE9A, NBR1,
AC006449.1, AC006449.2, PIP5K1C, DDX41, PRSS16, SRPRA, FLOT2, SAP30L, TXNDC11, PCGF2, RIN3, INTS1, SLAIN1, DMRT3, NMRAL1, PROB1, DENND1C, RING1, NRSN2, GHDC, PBXIP1, ATP5PBP5, CTD-2331H12.5, ZNF76, ZNF513,
MTARC2, MAN2B1, PACS1, PPM1M, OSTF1, ARHGEF40, NUMA1, ALKBH5, CUX1, GPR27, MGAT4A, SPTBN4, PHF1, LMBRD2, TCEAL3, TMEM127, HEYL, SPATA20, ZNF664, PPP1R12C, ZNF777, ARHGAP44, RARRES2P1, NINL, DDX54
